Organism: Homo sapiens
Source: miEAA, miRTarBase mature

microRNAs (42):
hsa-let-7a-5p, hsa-let-7b-5p, hsa-let-7c-5p, hsa-let-7d-5p, hsa-let-7e-5p, hsa-let-7f-5p, hsa-let-7g-5p, hsa-let-7i-5p, hsa-miR-125b-5p, hsa-miR-130b-5p, hsa-miR-1321, hsa-miR-15a-5p, hsa-miR-15b-5p, hsa-miR-16-5p, hsa-miR-1909-3p, hsa-miR-195-5p, hsa-miR-196a-5p, hsa-miR-222-3p, hsa-miR-320a-3p, hsa-miR-320b, hsa-miR-34a-5p, hsa-miR-4270, hsa-miR-4441, hsa-miR-4458, hsa-miR-4500,
hsa-miR-4700-3p, hsa-miR-4739, hsa-miR-4756-5p, hsa-miR-559, hsa-miR-6132, hsa-miR-6504-3p, hsa-miR-6511b-5p, hsa-miR-656-5p, hsa-miR-661, hsa-miR-6722-3p, hsa-miR-6754-5p, hsa-miR-6799-5p, hsa-miR-6811-5p, hsa-miR-6836-5p, hsa-miR-7151-3p, hsa-miR-8065, hsa-miR-98-5p

microRNA set: VCL
